# PMC6298973 F8

Organism: Homo sapiens
Source: Enrichr library PFOCR Pathways 2023
Set type: genes read from a pathway figure of a published paper
Resource: https://pfocr.wikipathways.org/

Genes (13):
- TAB1 (TGF-beta activated kinase 1 (MAP3K7) binding protein 1)
- IRAK1 (interleukin 1 receptor associated kinase 1)
- TLR7 (toll like receptor 7)
- TLR5 (toll like receptor 5)
- TRAF6 (TNF receptor associated factor 6)
- TLR1 (toll like receptor 1)
- TAB2 (TGF-beta activated kinase 1 (MAP3K7) binding protein 2)
- TLR8 (toll like receptor 8)
- TLR2 (toll like receptor 2)
- IRF7 (interferon regulatory factor 7)
- MYD88 (MYD88 innate immune signal transduction adaptor)
- IRAK4 (interleukin 1 receptor associated kinase 4)
- TIRAP (TIR domain containing adaptor protein)

Study: PMC6298973
